Organism: Homo sapiens
Source: Enrichr library Rummagene signatures
Set type: gene sets mined from supplementary tables of open-access papers
Resource: https://rummagene.com/

Labelled up (49):
- AMER2 (APC membrane recruitment protein 2)
- ANKRD28 (ankyrin repeat domain 28)
- ATG4C (autophagy related 4C cysteine peptidase)
- BBS9 (Bardet-Biedl syndrome 9)
- BCL2 (BCL2 apoptosis regulator)
- CCNH (cyclin H)
- CCP110 (centriolar coiled-coil protein 110)
- CLMN (calmin)
- DOCK1 (dedicator of cytokinesis 1)
- DOCK4 (dedicator of cytokinesis 4)
- DST (dystonin)
- ELMO1 (engulfment and cell motility 1)
- FBXL7 (F-box and leucine rich repeat protein 7)
- GNAO1 (G protein subunit alpha o1)
- KCNAB1 (potassium voltage-gated channel subfamily A regulatory beta subunit 1)
- KIAA0930 (KIAA0930)
- KIF6 (kinesin family member 6)
- KNOP1 (lysine rich nucleolar protein 1)
- L3MBTL4 (L3MBTL histone methyl-lysine binding protein 4)
- LAMP2 (lysosome associated membrane protein 2)
- MAP4K5 (mitogen-activated protein kinase kinase kinase kinase 5)
- MARCHF1 (membrane associated ring-CH-type finger 1)
- MEIS2 (Meis homeobox 2)
- NCOA1 (nuclear receptor coactivator 1)
- NFASC (neurofascin)
- NFIA (nuclear factor I A)
- NFIB (nuclear factor I B)
- NPAS3 (neuronal PAS domain protein 3)
- PDE1C (phosphodiesterase 1C)
- PEAK1 (pseudopodium enriched atypical kinase 1)
- PEX5L (peroxisomal biogenesis factor 5 like)
- PTPRK (protein tyrosine phosphatase receptor type K)
- QDPR (quinoid dihydropteridine reductase)
- ROBO1 (roundabout guidance receptor 1)
- RUFY3 (RUN and FYVE domain containing 3)
- SLC38A2 (solute carrier family 38 member 2)
- SPOCK3 (SPARC (osteonectin), cwcv and kazal like domains proteoglycan 3)
- STARD13 (StAR related lipid transfer domain containing 13)
- TANC1 (tetratricopeptide repeat, ankyrin repeat and coiled-coil containing 1)
- TBC1D5 (TBC1 domain family member 5)
- TCF4 (transcription factor 4)
- TLE4 (TLE family member 4, transcriptional corepressor)
- TMTC2 (transmembrane O-mannosyltransferase targeting cadherins 2)
- TNKS (tankyrase)
- USP32 (ubiquitin specific peptidase 32)
- USP6 (ubiquitin specific peptidase 6)
- WDFY3 (WD repeat and FYVE domain containing 3)
- WWOX (WW domain containing oxidoreductase)
- XPO1 (exportin 1)

Gene set: PMC9710780-pone.0278155.s001.xlsx-Up-reg DEG-Oli
Study: PMC9710780
